Curated Gene Ontology annotations of one organism
Evidence codes: IDA direct assay

5'-3' exonuclease activity (molecular function, GO:0008409)
- recJ (Single-stranded-DNA-specific exonuclease RecJ): enables, IDA PMID:19944654

Organism: Deinococcus radiodurans
